presynaptic active zone
Caenorhabditis elegans, Gene Ontology annotations

A specialized region of the plasma membrane and cell cortex of a presynaptic neuron; encompasses a region of the plasma membrane where synaptic vesicles dock and fuse, and a specialized cortical cytoskeletal matrix.

Identifier: GO:0048786
Synonyms: pre-synaptic active zone; presynaptic specialization
Parent terms: is a cellular anatomical structure; part of presynapse
Child terms with annotated genes: presynaptic active zone membrane (2); presynaptic active zone dense projection (1); presynaptic active zone cytoplasmic component (2)
Aspect: cellular component
Evidence codes: IBA biological aspect of ancestor; IDA direct assay

Genes annotated directly (15):
- git-1 (Arf-GAP domain-containing protein): located in, IDA PMID:17115039
- snb-1 (Synaptobrevin-1): located in, IDA PMID:17942601
- cla-1 (Protein clarinet): located in, IDA PMID:29160205
- ccb-1 (Guanylate kinase/L-type calcium channel beta subunit domain-containing protein): located in, IDA PMID:17719547
- hlb-1 (Liprin-beta homolog): is active in, IBA
- dyn-1 (Dynamin): located in, IDA PMID:22342749
- unc-13 (Phorbol ester/diacylglycerol-binding protein unc-13;Protein kinase C): located in, IDA PMID:15976086
- nab-1 (Neurabin-1): located in, IDA PMID:17151015
- rsy-1 (Arginine/serine-rich protein PNISR): is active in, IBA | located in, IDA PMID:19286562
- unc-10 (Rab-3-interacting molecule unc-10): located in, IDA PMID:15976086
- nrx-1 (Neurexin-3-beta): located in, IDA PMID:21055481
- syd-2 (Liprin-alpha): is active in, IBA | located in, IDA PMID:17719547
- elks-1 (ELKS/RAB6-interacting/CAST family member 2): located in, IDA PMID:15976086
- ppm-2 (putative protein phosphatase 2C T23F11.1): located in, IDA PMID:24810406
- arl-8 (ADP-ribosylation factor-like protein 8B): located in, IDA PMID:20547129

Further genes annotated to more specific terms (1):
- bam-2 (Neurexin-related protein bam-2)
